Organism: Mus musculus
Source: Gene Ontology annotations
Aspect: biological process
Evidence codes: IEA electronic annotation; ISO sequence orthology

Genes annotated directly (2):
- Abca1 (ATP-binding cassette, sub-family A member 1): involved in, IEA
- Abcc1 (ATP-binding cassette, sub-family C member 1): involved in, IEA; ISO

Further genes annotated to more specific terms (3):
- Abcb1b (ATP-binding cassette, sub-family B member 1B)
- Abcb1a (ATP-binding cassette, sub-family B member 1A)
- Abca2 (ATP-binding cassette, sub-family A member 2)

GO term: sphingolipid translocation
The movement of a sphingolipid molecule from one leaflet of a membrane bilayer to the opposite leaflet.
Identifier: GO:0099039
Parent terms: is a lipid translocation; is a nitrogen compound transport
Child terms with annotated genes: ceramide translocation (3)
